Disease: developmental and epileptic encephalopathy 72
Species: Mus musculus
Database: Alliance of Genome Resources disease annotations
Description: A developmental and epileptic encephalopathy characterized by onset around 5 months of age of infantile spasms, hypsarrhythmia on EEG, and severely delayed psychomotor development with impaired or absent walking and language skills that has material basis in heterozygous mutation in the NEUROD2 gene on chromosome 17q12.
Identifier: DOID:0112208
Synonyms: DEE72; early infantile epileptic encephalopathy 72; EIEE72; NEUROD2-RELATED CONDITION
Parent terms: is a early infantile epileptic encephalopathy; is a autosomal dominant disease; is a developmental and epileptic encephalopathy
Evidence codes: IEA electronic annotation

Associated genes (1):
- Neurod2 (neurogenic differentiation 2): implicated via orthology, IEA based on NEUROD2 (Hsa)
